Gene set: HO-1-u-1
Species: Homo sapiens
Database: Enrichr library DepMap WG CRISPR Screens Sanger CellLines 2019
Set type: genes whose CRISPR knockout reduces the fitness of a cancer cell line
Resource: https://depmap.org/

Genes (408):
CDIPT, UQCRB, EIF4G2, RPL10, DOHH, ZNF320, CXorf58, PDAP1, MRPL45, BCS1L, MRPL37, COXFA4, ATP5MGL, RFC1, HNRNPD, SHLD1, UTP23, INTS5, SDHD, ACTR1A, RPN1, DDX51, TRIM37, DHX33, EFR3A,
CENPO, MT2A, PYURF, NDUFAB1, MED29, AKTIP, THG1L, RRAGA, CROCC, TTLL5, NIT2, ALG13, TNPO1, ISY1-RAB43, FRG2C, TPRKB, GRAP, POLR1E, NOTCH2NLA, TMX2, C2orf15, MYBL2, EDF1, ZBED11, CCDC174,
KRAS, ATP5PF, CTDNEP1, SNIP1, PLA2G10, BUD13, YIPF5, DEFB103B, PRKRA, METAP1, SVBP, ZRANB2, HUS1, CWC25, RTRAF, SNX6, SPRR2G, SARS2, RNASEK, CEP44, DNAJA1, IPO7, PGK1, CRLF3, RAD9A,
MRPL35, RNF168, ZNF236, LIMS4, KIF14, UBXN4, RGPD2, COX7C, CMC1, CCDC137, CMC2, VPS37A, RTCB, RHBDF2, UBE2S, KRT8, RUNX2, ELP5, KCNJ9, HNRNPF, ZNF404, NDE1, PTP4A1, H2AC25, IFNL2,
AIFM1, PAXBP1, SPICE1, EAF1, SRP72, RAB3GAP1, TTF2, SYT15, RWDD4, DNAJC11, KRTAP5-5, RPGRIP1L, PPIL1, TUBG2, HMGB3, MLST8, RAP1B, DNAAF10, THOC6, NDUFAF2, PRCC, CFAP20, DAP, LAGE3, WDR7,
GLMN, PFDN4, RNF103-CHMP3, GSTT2B, IST1, ZNF486, SNRPC, ATP5F1C, ASCC1, NFYB, CCNL1, DENND10, ZC3H13, CENPU, ARAP1, NXT1, KDM8, TELO2, DNAJC19, PSMD8, PSMC5, MRPS18C, CEP57, GEN1, DOCK6,
HGS, COX11, COA5, C12orf75, MIS18A, PPP2R3C, COX6B1, MT1B, POLR2M, STXBP3, H2AC7, TM2D2, POLR1D, H2BC18, SNAP23, PPP3CB, GAR1, USP8, RPRD1B, DNLZ, PSMG1, MRPL46, NOC4L, UCHL5, SFTA2,
VBP1, REV3L, ZNF431, ZRSR2, SURF6, RPP25L, APIP, RTTN, SCYL1, SASS6, KRTAP9-6, CKAP2, TOR1AIP2, ERCC6L, ORC3, ASCC3, CORT, ELP6, PNRC2, WBP1, CSTF2, MED12, BMF, BTAF1, TUBB4B,
UBE2F, HNRNPM, CYP11A1, PPP1R14B, RAB35, MBD3L3, WAC, ADAR, MCPH1, ITPA, KANSL1, NOMO1, ITM2B, NDOR1, CCNB1, ZNF705D, CEP290, CCDC152, CCAR1, UQCRC2, TCERG1, NAE1, CEP55, CFL1, CHMP1A,
YWHAE, POLR1G, VPS52, SMG7, PPP1R35, ING3, FAM133B, VCX2, FAM133A, CUL1, TOE1, ATP5PD, EXOC1, RGPD1, KRTAP19-6, PIGC, MRPL41, GON4L, HDDC2, DHPS, XRN1, LENG8, COX10, CAND1, STAMBP,
CCDC107, RARS2, BOLA3, SHQ1, GTF2H4, SIGLEC11, VMA21, CAD, ELP2, PSMG2, FNBP4, PDCL2, RANBP2, GFPT1, ZNHIT6, KLF16, CENPQ, RPS19BP1, ZNF143, STIL, SUGT1, CENPT, ZNF285, OIP5, CAB39,
IER3IP1, MRPL47, UFC1, ZC3H18, PSG2, VTA1, USP30, CD52, XPO5, SREK1IP1, H2BC12, GTF2IRD2B, SART1, ACTB, RPN2, ATL1, CSTF1, PAF1, SEC63, MRPS5, ATL2, EMC7, CCDC51, FXN, OGDH,
SUCLA2, HIBCH, ACLY, MIX23, CLPB, ATP1B3, DMRTB1, H2AC12, CXCL2, SRPRB, MRPS34, UBA3, ARSK, POTEG, SLC4A7, ANKRD49, SFSWAP, SOD2, TRPM7, PIN4, HAPSTR1, USP7, UQCRQ, HSCB, NUMA1,
KRTAP5-8, TMEM41B, SSX3, MIS18BP1, SRP14, MYH9, HUWE1, MYL12A, UROD, PFDN5, DPAGT1, HIKESHI, RBM28, UBA5, TAX1BP3, GOT2, GFER, COX19, RBM48, CEP70, NHLRC2, ATP6V0E1, IDI1, MYSM1, PRAC1,
VHL, ICE2, CD3D, IPCEF1, UBE2K, PPP4R2, TUFM, PRKAG1, RGS13, GPR160, CEP295, NFE2L3, COPS3, CENPP, CLASRP, ERI1, NCOR1, MAP1LC3B, RAB18, FDXR, DSEL, LARP1B, CCDC144A, SLC25A5, PTPN20,
CHMP5, ARHGAP11A, DIDO1, NOP53, HIGD2A, SSX5, VPS4A, MOB4, ANKRD11, PPIE, DNAJC9, RASA4B, GMNN, ATP5PO, PPP4R3A, ZNF98, NRDC, RSRC2, CNOT1, BRAP, NCKAP5L, HSPD1, PAIP1, EAPP, GOLT1B,
DNM1L, POT1, MTPAP, CNOT2, ZNF69, TRAPPC13, TFDP1, MED26
